Organism: Homo sapiens
Source: Enrichr library Rare Diseases AutoRIF ARCHS4 Predictions
Set type: genes associated with a disease
Resource: https://amp.pharm.mssm.edu/geneshot/

Genes (200):
ABTB1, ADA2, ADAM8, ADCY7, ADGRE2, ADGRE5, AIF1, AKNA, ALOX5, AOAH, APBB1IP, APOBR, ARAP1, ARHGAP27, ARHGAP30, ARHGAP4, ARHGAP45, ARHGAP9, ARHGEF1, ARRB2, C11orf21, C19orf38, C1QA, C1QC, C3AR1,
C5AR1, CALHM2, CCR1, CD163, CD300LB, CD302, CD53, CD68, CDC42SE1, CFP, CLEC12A, CMKLR1, CORO7, CREG1, CSF1R, CSF2RB, CTDSP1, CTSS, CTSZ, CYBA, CYBB, CYTH1, CYTH4, DEF6, DGKZ,
DOCK2, DOK3, DPEP2, DPP7, EFHD2, EHBP1L1, EMILIN2, EML3, EVI2B, FCER1G, FCGR2C, FCGR3A, FCGRT, FERMT3, FES, FGR, FMNL1, GAA, GMIP, GNAI2, GPSM3, GRB2, GRK2, GRN, HCK,
HCLS1, HK3, HLA-A, HLA-B, HLA-E, HRH2, ICAM3, IFI30, IL10RA, IL17RA, IL6R, IRAK3, IRF5, ITGAM, ITGAX, ITM2B, KCNAB2, KLF13, LAPTM5, LCP2, LGALS9, LILRA1, LILRA2, LILRA6, LILRB2,
LILRB3, LRCH4, LRRC25, LSP1, LYN, MAFB, MAN2B1, MAP3K3, MGAT1, MPEG1, MS4A7, MYD88, MYO1F, MYO9B, NADK, NBEAL2, NCF2, NCF4, NCKAP1L, NFAM1, NINJ1, NOD2, NPL, NRROS, OGFR,
OSCAR, PARVG, PIK3R5, PILRA, PLBD1, PLCB2, PLEKHO2, PLXND1, PPM1M, PPP1R18, PREX1, PRKCD, PSAP, PSTPIP1, PTAFR, PTK2B, PTPN6, RARA, RHOG, RIN3, RNF130, RNF166, RPS6KA1, RXRA, SAMHD1,
SELPLG, SH3BP1, SHKBP1, SIGLEC1, SIGLEC9, SIPA1, SIRPA, SIRPB2, SLC11A1, SLC12A9, SLC15A3, SLC43A2, SLC46A2, SMAP2, SPI1, STAB1, STAT6, STX11, STXBP2, SUN2, SUSD6, SYK, TBXAS1, TCIRG1, TGFB1,
THEMIS2, TLR2, TLR8, TMEM127, TNFRSF14, TNFRSF1B, TNFSF12, TNFSF13, TOM1, TPP1, TXNIP, TYK2, TYMP, TYROBP, UBA7, UNC13D, UNC93B1, USF2, VASP, VAV1, VSIG4, VSIR, WAS, WIPF1, YPEL3

Gene list: Chromosome 10 monosomy 10p
